# Lck Inhibitor

Organism: Homo sapiens
Source: DSigDB
Evidence: kinase inhibitor profiling, RBC panel

Targets (19):
- BLK (BLK proto-oncogene, Src family tyrosine kinase): 1.52% of control activity at 0.5uM
- BMX (BMX non-receptor tyrosine kinase): 10.11% of control activity at 0.5uM
- BTK (Bruton tyrosine kinase): 4.56% of control activity at 0.5uM
- CSK (C-terminal Src kinase): 3.4% of control activity at 0.5uM
- ERBB4 (erb-b2 receptor tyrosine kinase 4): 11.93% of control activity at 0.5uM
- FGR (FGR proto-oncogene, Src family tyrosine kinase): 2.93% of control activity at 0.5uM
- FLT3 (fms related receptor tyrosine kinase 3): 4.48% of control activity at 0.5uM
- FRK (fyn related Src family tyrosine kinase): 6.25% of control activity at 0.5uM
- FYN (FYN proto-oncogene, Src family tyrosine kinase): 3.51% of control activity at 0.5uM
- HCK (HCK proto-oncogene, Src family tyrosine kinase): 2.18% of control activity at 0.5uM
- LCK (LCK proto-oncogene, Src family tyrosine kinase): 1.12% of control activity at 0.5uM
- LYN (LYN proto-oncogene, Src family tyrosine kinase): 3.49% of control activity at 0.5uM; 5.13% of control activity at 0.5uM
- PTK6 (protein tyrosine kinase 6): 0.77% of control activity at 0.5uM
- RET (ret proto-oncogene): 9.97% of control activity at 0.5uM
- SRC (SRC proto-oncogene, non-receptor tyrosine kinase): 13.4% of control activity at 0.5uM
- SRMS (src-related kinase lacking C-terminal regulatory tyrosine and N-terminal myristylation sites): 14.15% of control activity at 0.5uM
- TEC (tec protein tyrosine kinase): 8.33% of control activity at 0.5uM
- TNK2 (tyrosine kinase non receptor 2): 2.7% of control activity at 0.5uM
- YES1 (YES proto-oncogene 1, Src family tyrosine kinase): 0.66% of control activity at 0.5uM
